Right 3mm regularity index 5160 raw
Homo sapiens, Enrichr library UK Biobank GWAS v1

Set type: genes mapped to variants associated with a trait
Resource: https://www.ukbiobank.ac.uk/tag/gwas/

Genes (309):
ZNF440, COL27A1, WDR59, TRPM3, SLC38A8, RYK, HGSNAT, MAGI2, SLC12A9, XKR4, SRP72, ELMO2, MEIS1, CETN3, UPF3B, RWDD4, MINDY3, SGO1, TMPRSS15, NUP210L, MAN1A1, CXCL12, EP300, MEF2A, ZNF679,
CDC40, MSI2, KCNIP4, RGS18, BOD1L1, H2BW1, FOXN3, DNAH5, LCT, ZSCAN1, TACC2, UBE2V2, KCNA4, NPAS3, CBLL2, SLC46A2, MX2, GSR, THSD4, TFDP1, WDR44, CCNJL, ZNF488, ADAMTS9, LPXN,
HNRNPA2B1, GPR50, NOS1, LRFN2, CNBD1, MYLK, PRDM10, PHLPP1, SLC39A10, CBFA2T2, ENKUR, ADCYAP1, CFAP61, HECW1, LPCAT2, SH2D4A, RASA3, SLCO4C1, ULK1, CLEC2A, AGBL4, PPIP5K2, PRKRIP1, ARMC1, PLXDC2,
CDH11, MLLT3, AMOT, CPNE4, EPHX4, DSCAM, NCKAP1, SGCZ, TSKU, TNKS, DCAF8L2, FAM110B, EIF3M, PZP, LRRTM4, SELPLG, EYS, MPPED2, APBA1, SLITRK2, OFCC1, FBN2, CDC25A, GRIA3, LRATD1,
STK32C, GOT2, CRYBA4, CHST2, CASQ1, SMIM14, MAOA, KHDRBS3, IFT43, ITGA8, PPA2, DIRC3, PRICKLE1, KRABD4, AHR, BRAF, LINC02869, COL4A3, CD164, GLRA4, ARID1A, THUMPD3, MMP16, MSH6, GFOD2,
FAM27E3, DNAH11, CEP85, SSPN, MAGEB5, DTD1, TRIO, LRRN1, MRTFA, EMC2, GRID2, SPON2, PTPRD, ZDHHC14, LAMC3, LINC00632, ZNF100, EFNA5, TRIB2, RBFOX1, OTUD4, ACBD3, TRIML1, RECK, UNC5D,
TNFRSF19, SPTLC3, HEMK2, MYH10, ARHGEF26, LYZL1, TAFA2, ARID1B, FMR1, CREB5, ARMH3, RBM26, HS1BP3, MID1, PON1, WNT16, ASTN2, AP3B1, ARAP2, ADORA3, DPYD, SNTG1, LRTM1, RUNX1, SORBS2,
CCBE1, OSBPL11, IL1R2, GSDMC, MORC4, BRINP3, ZNF267, ENTREP2, USP46, FAM171A1, PDCD6IP, FBLN7, MID1IP1, SMIM19, C8orf34, AUTS2, ARHGEF3, SLC35A5, ADAMTSL1, PCSK2, FGF10, KCND2, FGD4, RPLP1, PIK3R1,
CUX1, TSPAN8, PFKL, FAIM2, TNIK, SPIDR, TTLL5, HSPA4L, ZCCHC13, LMCD1, LAMA1, BCOR, MAT2B, P2RY1, HTT, FAM133A, MECOM, CTBP2, SNTB1, SORCS3, CACNA1A, RFX3, SORCS1, ERC2, UBXN7,
RLIM, KAT6A, PCDH18, GBE1, PBOV1, DIS3L2, PPP1R12B, PEX2, PLK2, DNAJC13, FERMT1, SLC35G1, PDLIM2, DIAPH3, JADE3, GABRB3, CDH8, NPAS2, GRM8, ST3GAL6, SGK1, TMEM161B, ETNK1, RELL1, TENM4,
PPM1B, GRID1, PAPPA, SH3RF1, MPZL1, RBM41, ABCB5, CCDC25, HACE1, C11orf87, INHBA, SEL1L, FBXO33, PRR32, ZNF532, CCN2, FAM184A, ENOX1, SUPT3H, GALNT7, DPP10, KLHL4, IL21R, MAGEB1, IQCJ,
ABCA13, VRTN, LARP1, LMO7DN, FXN, MPDZ, FRMPD4, DNAH17-AS1, USP25, RPL5, RPF1, ADAM32, PEX5L, BMP4, ZCCHC7, BLCAP, HSF2BP, NT5C1B, TMEM181, DACH2, RIMBP2, ESX1, FOXQ1, PCDH15, CLXN,
VPS41, KIF1C, RBMX, SLIT2, RNF114, CRIPAK, DLG2, NDP, ZFHX4
